# hereditary spastic paraplegia 79B

Organism: Xenopus laevis
Source: Alliance of Genome Resources disease annotations
Evidence codes: IEA electronic annotation

A hereditary spastic paraplegia characterized by onset of spastic paraplegia and optic atrophy in the first decade of life that has material basis in homozygous or compound heterozygous mutation in the UCHL1 gene on chromosome 4p13.

Associated genes (2):
- uchl1.S (ubiquitin C-terminal hydrolase L1 S homeolog): implicated via orthology, IEA based on UCHL1 (Hsa)
- uchl1.L (ubiquitin C-terminal hydrolase L1 L homeolog): implicated via orthology, IEA based on UCHL1 (Hsa)

Identifier: DOID:0112344
Synonyms: autosomal recessive spastic paraplegia 79B; early-onset progressive neurodegeneration-blindness-ataxia-spasticity syndrome; NDGOA; neurodegeneration with optic atrophy, childhood-onset; SPG79B
Parent terms: is a autosomal recessive disease; is a hereditary spastic paraplegia
